# adaptive thermogenesis

Organism: Drosophila melanogaster
Source: Gene Ontology annotations
Aspect: biological process
Evidence codes: IMP mutant phenotype

The regulated production of heat in response to short term environmental changes, such as stress, diet or reduced temperature.

Genes annotated directly (2):
- SERCA (Sarco/endoplasmic reticulum Ca(2+)-ATPase): involved in, IMP PMID:28399403
- THADA (THADA): involved in, IMP PMID:28399403

Identifier: GO:1990845
Parent terms: is a temperature homeostasis
